Organism: Homo sapiens
Source: miEAA, NPInter mature

microRNAs (1):
- hsa-miR-106a-3p

microRNA set: RP11-670E13.2
